Organism: Homo sapiens
Source: Harmonizome dataset Pathway Commons Protein-Protein Interactions
Set type: interacting protein
Association: protein-protein associations from low-throughput or high-throughput protein-protein interaction data
Measurement: association by data aggregation

Genes (2178):
TUBA1A, FBL, VAPA, WIPF1, PARVA, PPP1CC, U2AF2, DECR2, EIF4E, CALR, HADHA, HSPA7, YBX3, UBR5, SRSF11, RPS17, SH3GL2, PSMD1, RPF2, CDK1, NOP56, SLC3A2, PBXIP1, VPS51, EXOC2,
SF3B5, ALDH3A2, ADAR, GNAS, SCAMP2, SRRM2, RACGAP1, TBL2, MED12L, PCBP1, SREK1, LAMA5, SAFB, CNP, PITPNA, NUFIP2, UPF1, PRRC2A, DDX6, RIGI, MRPS2, PRDX2, CHERP, RPLP2, HSDL2,
MGME1, TRMT2A, PPP5C, CCT6A, DDX18, RPS4X, SRP19, PHLDA2, EXOSC6, UBXN1, RPL17, MAPK8, THAP1, MAP2K2, LSM12, MPG, RPS6KA5, LSG1, DDRGK1, PDS5B, CPSF6, ECT2, FN1, KRT75, SMAD2,
TUBG1, ARL2, GTF3C3, TTYH2, RBM47, TOP3A, RAC2, SRC, NR2F6, RPL5, PRPF39, RPL27A, AFG2A, ITSN1, INTS8, TTC19, RAD50, SGK3, NEK1, ASF1A, RPSA, ARID1A, RAB18, ATP6V1D, TSPOAP1,
EEF1A1P5, SF3A2, HEXIM2, VPS13D, KIF4A, RUFY1, RPS16, OXSR1, NISCH, NCF1, MYO3B, STUB1, IST1, VAC14, FLG2, RCC1, GAS7, LAS1L, RXRB, UBA52, NSRP1, ASAP1, LRWD1, CNOT1, CARD10,
RPL22, AKAP9, MED27, PPIA, HSP90AB2P, GVINP1, SKP1, AHI1, OBSL1, PSMB6, APBB1, CSK, LYN, UBE2O, MRPS7, C1QBP, ABCF1, TOP1, ATG4A, GDI2, VPS18, MYO15B, ZFPL1, LSM14A, DDX50,
DLG3, EPRS1, WASHC4, SEC61B, RPL3, PTBP3, EIF4A3, BICD1, TRIM24, SACM1L, RRAS2, SRRT, GAB2, POLR1G, LDHA, RAN, S100A9, PRPH, CSRP1, HLTF, MPO, QKI, HGS, ARHGAP20, SH3PXD2A,
MTFMT, IGF2BP1, CPSF7, MORF4L1, CDC42BPB, MTHFD1, CFAP410, KHSRP, HSPA12A, TAF5L, DDX39A, FLII, RPS4Y1, EIF2B4, RASAL3, CRYBG1, PSAP, SELENBP1, COPS3, NUDC, NOA1, MYO7A, POLD3, VPS33B, SEC24C,
SNX9, YWHAE, SART3, ITPK1, HMGB1, CAPZA1, SRSF6, ARF5, PTPN11, SCAF4, CLASP2, CLN5, GSN, EPHB2, NFKB2, NCAPD3, DLG2, RAB7A, MRPS31, DDX27, UTP14A, TUBB1, NUP214, RAVER1, DDX56,
DOCK5, POLR2C, EIF4H, WASL, TBC1D4, MYH14, DLAT, EPPK1, NIBAN2, VPS33A, EIF4A2, TECR, STOML2, GABARAP, WRNIP1, MYL6B, CPNE3, RAB21, VAV1, H2AC4, TJP2, NAPG, HAUS3, COG3, TKFC,
ELMO2, ATP5PD, GDF15, RNASEH1, BEND5, GOLGA7, TF, GTPBP10, HCFC1, RHOF, SHROOM3, GAB1, DDX23, PLEK2, ALYREF, MAGED1, CDK12, SET, KPNA2, KRT71, YES1, PLEKHF2, HTT, LRRC47, RPS18,
SNAP23, ATRX, ABR, ATP6V1H, ANLN, TUBGCP2, ATP5F1B, CALM1, PPIG, DOP1B, TCP1, LSM14B, PABPC1L, NOP14, PAXIP1, ATP5PO, RPL13, XPO6, PSMC5, FLNA, HACD3, PDCD6IP, HNRNPA0, ARFGEF2, COPG1,
BTAF1, INTS1, GTF2I, RACK1, ATG3, MTREX, SCRIB, GATAD2A, DDX3X, STX12, DGAT2L7P, SMARCA5, SNX13, RAP2B, NACC1, ROCK1, EIF3I, PDIA6, TANC2, PSMB5, ANAPC5, DYNC1LI1, DHX38, CCT8, RPN1,
TPR, MIA2, HSD17B4, PCCB, CLP1, SEPTIN11, MRPL48, EEF2, RBM27, TNFAIP8, HUNK, CSTF2, NFIC, RPS2, MRPS21, RPL13AP3, MAP1S, PRP4K, LARP1B, LDHB, RTRAF, AKAP8L, BZW2, SIN3A, H3-3A,
XPOT, GRWD1, ZC3H11A, PACSIN1, SEC23B, NEU1, SCAF11, EP300, SNX7, PNPLA6, TFB2M, KHDRBS3, APPL2, PARP4, FGD4, TRIM28, NCK2, RPL8, COL17A1, DDX21, YWHAZ, PTPN18, IMPDH2, RAB35, IK,
RAD17, RBM22, MSN, ZNF512B, MORF4L2, NFKB1, COXFA4, CCT2, RPL14, WASHC5, PPT1, STX5, PRPF8, ERBB3, RPL11, ATP6V0C, DENND3, ADD3, PIK3R4, SEC61G, PDCD10, COPZ1, PARVB, FIP1L1, ZC3HC1,
SND1, PIP4K2A, CCNB1, TRIM21, TBC1D9B, SEC16A, XRCC6, RPS23, JAK3, NUP153, PABPC3, RBM7, SMARCC2, CLPX, POLD2, KMT2D, PLOD1, KNTC1, CRKL, SNX18, UBTF, UBE2N, CCDC59, SEPTIN8, PDS5A,
COG4, PECR, DNM3, VPS52, RBM26, RPL37, RMDN3, RCBTB1, KHDRBS2, EHD4, VPS29, NOP53, PPP2R1B, TMEM160, ARRB1, SRSF9, MRE11, GRB2, SH3BP1, MAD1L1, ATP6V1C1, KDM1A, CKB, CDK3, MYOF,
ARF1, IQCB1, ARAP3, MARK2, PLIN3, SARS2, SMC2, OSBP, PRPF6, MRPL9, SIGMAR1, GPHN, KNL1, CBLB, CLTC, ANXA11, AKAP1, PCID2, ATM, ISY1, OSBPL3, SMCHD1, KYAT3, PFKP, LONP1,
CTNNB1, PIK3C2B, RPLP0, EIF4A1, FAF1, AHDC1, GNB3, PACSIN3, EXPH5, BAG4, VASP, FUBP1, RAMAC, PGD, CDK9, RPP30, RPL24, NSUN5, TUBB3, ATR, NXF1, SNX3, DHX30, PCBP2, ERLIN2,
NR2C2, RRS1, POP5, SLC1A3, EBNA1BP2, WBP4, CCDC124, NAAA, SNAPIN, RCN2, SETX, MIF, YTHDF2, RAD18, ARF4, MRPL40, MBD3, CHD1L, AKAP8, TLN2, SUGT1, CYP2C8, DHX15, SNRPC, CLCF1,
SLC25A6, WDR6, BRIX1, STX3, SGPL1, MAPK1, RANBP2, CNOT10, RRBP1, SEPTIN2, VPS45, RPL10, ANP32B, PSMC1, GFAP, AURKB, SRSF4, PABPC4, MARCKSL1, ADNP, GRTP1, CSNK2B, BABAM1, TSR1, MRPL12,
PPM1B, TAOK3, CDC42, FIG4, POLE, LMO7, CWF19L2, STEAP3, PDCD4, EXOSC2, HSP90AB1, ARF6, MCM2, SEPTIN9, ASCC3, YKT6, DIDO1, CAB39, SDAD1, CHTF18, PPL, HNRNPH3, GAREM1, GIGYF1, BLOC1S2,
NRAS, ARAP1, H1-1, YTHDF1, SMC4, IQGAP2, STK3, UNC45A, ILK, YTHDC1, FCF1, PITPNM1, KRI1, GTF3C4, IPO9, FADD, SRSF5, TOP2A, SNRPN, MRPS23, RFC1, NOC3L, AGO1, TRIM29, PRMT1,
ARHGEF10L, H2BC21, DYNC1LI2, MRPS35, NIPBL, BCR, GSPT1, ARHGAP18, RAB25, AGK, SYNJ2BP, QARS, EIF4G2, H1-3, PSEN1, PPP1R10, NONO, SF3A3, NARS1, C11ORF48, STK38, IMP3, SF3B3, TUFM, RIC8A,
HNRNPUL1, HP1BP3, RPS25, EIF3A, RCOR1, GIT1, CD81, RPS9, DEPDC7, NMT1, EML4, NF2, CHAF1A, FUBP3, ZNF638, ZC3H4, ARHGAP1, CIRBP, EIF5A, SRPRB, CASP8, DNAJC7, STXBP2, C18orf32, STAG1,
ADRM1, RPS11, TFPI, RPS6KB2, RAP1GDS1, MED24, DAZAP1, YWHAH, ZFR, CHD8, SCML2, PHGDH, ARAF, EFEMP1, MRPS11, CUL3, POLR1A, SEC24B, SLC25A13, IQSEC1, MAP4K3, CPT1A, PRKAA1, PES1, TNS3,
SHOC2, PRPF31, TRAPPC5, ATP6V1A, NRG1, DOCK8, SRRM1, DLG4, BUB1B, GULP1, RSL1D1, YBX1, ORC3, TIAL1, LAMTOR3, VSNL1, TOP2B, IQGAP1, NFATC2IP, RING1, POLR3E, DOCK7, SYK, NEURL4, RPS21,
ANXA9, SNRPD2, CREBBP, IPO5, LUC7L, TXLNA, ATP6V1C2, RPA1, MAP2K7, HEXIM1, RAPSN, ME2, AP2A2, DUSP3, PSMD13, DIS3, VAPB, SH2D3A, ATG2A, SFPQ, BRD8, EZR, DNAJC13, WDR5, RPL6,
STXBP3, RPS19BP1, HSPA1B, UFL1, SYNE1, INTS13, EXOC7, MRPS28, SNRNP40, CYFIP1, SIRPA, RTCA, SH3KBP1, TMPO, RPN2, DLGAP4, ATIC, JUP, XPO4, RPS6, SLIRP, BRD2, BAIAP2, MLKL, SRP68,
TOB1, VIM, RABL2A, H1-5, BNIP1, MYO1C, SMARCAL1, MARK3, TPX2, CAMK2G, HBS1L, SEL1L, SNX30, BAG2, KRT27, BMI1, HELLS, USE1, MRPS18C, HRNR, SLC25A3, TP53, ERRFI1, UBA5, PABPN1,
PPFIA1, TNFRSF1A, NOP16, NEFH, ITK, NPHP1, ERGIC2, MAD2L1, PTBP1, SEC22B, CAVIN1, MLH1, WDR33, EZH2, NAT10, LYZ, GPRC5A, SNUPN, DOCK2, ERI1, DOCK1, LYAR, RFX5, SEC31B, COMMD5,
HSPA9, CDIPT, NF1, TNRC6B, CAPRIN1, THRAP3, TPM3, DCXR, CAND1, SFN, NAP1L1, CNOT3, CALD1, BPTF, LAD1, PEF1, UBE2S, PDXK, NELFB, CFL1, POT1, PWP1, CEP135, EIF3G, MAP7D1,
IRF9, ARHGEF9, RPL7A, DDX19B, CDC73, POLR2H, WDFY3, POLRMT, RPL36, TAF9, SH3GLB1, EPS8L2, CSNK2A1, PCNT, DKC1, HDAC2, MAP2K4, RHOG, PTRH2, PBRM1, ATP1A1, SH3YL1, FASTKD2, PTPN1, MSI2,
TOE1, CCT4, KATNAL2, CCT3, CNOT12, CD46, XAB2, HIRA, PSMC4, MRPL11, DCTN2, LTV1, PCNA, DPF2, EXOSC10, LRRC1, DTYMK, CAPZA2, ERCC6L2, NCBP1, KIF2A, IRS2, RPS15A, GOLIM4, DDX5,
BRD7, ACTN4, MATR3, PCYOX1, SCAMP4, AP2M1, KCNAB2, MRPL45, DDX55, RPS6KA1, SPC25, EIF4B, S100A10, PLCG2, CLASP1, ATG7, MRPS34, CISD2, ALDH1B1, HSP90B1, ARFGEF1, CPSF3, RHOT1, SSR4, AP3D1,
STX7, MAP2K3, GTF3C5, PRPF40A, NUDT21, LDLRAP1, HNRNPA3, FERMT1, TRUB1, RPL7, HSPA5, MDN1, SAMHD1, SNX8, NEDD1, RPL13A, EPB41L5, DCAF12L2, ANXA7, ITPRID2, NME2, SNRPD3, LGR4, PEG3, STAM,
SPATS2L, PPM1D, DHX37, EPB41L1, PPP1R3A, LUC7L2, STAT3, GOSR1, MRM1, AIMP1, TBL1XR1, VPS11, GUF1, PICALM, HADHB, NAA38, CCAR1, RPL18, H1-0, ARHGEF1, LIMS1, NSF, NUF2, HNRNPH2, CLINT1,
ARGLU1, GM2A, ABCF3, GOLGA3, HSPA6, NOC4L, SH3GL1, CIB1, DNM1L, SHMT2, ZC2HC1A, ATAD3A, NCOA3, CAMSAP3, HSPA1L, BLOC1S1, PSMC3, SENP3, ASF1B, PIK3R2, GART, ELF2, ANXA6, RAB5B, ABI2,
EIF3H, ETF1, TRMT61A, NAGLU, RBX1, RBBP4, DNAJB1, TRA2B, ALKBH5, PPP2R2A, LAMP1, SEC13, PUS1, COPG2, DPY30, STK39, TMOD3, EFTUD2, XPO7, PCCA, STARD7, DDX19A, SQSTM1, PIK3R3, GOLPH3L,
LSM7, NSMAF, FEN1, EIF3E, ECSIT, ASB2, DACT1, KLC2, ASPH, SMAD4, ARL5A, EGFR, TBC1D1, THBS1, STIP1, NRDC, SNX2, RPP38, IGF2BP3, HSD17B8, ARHGAP8, TNFSF11, ATP5F1D, GTF3C1, MCM5,
AP1S1, RUSC2, RUVBL2, TRIP12, PCF11, RALB, TRAPPC3, FHOD1, RADIL, APOBEC3B, CRK, WIPF3, HOOK2, GLUD1, RAB8A, RAB5A, GSTP1, MAP1A, STAG2, KIFC1, ERAL1, MRPS27, SNX27, MED17, TRMT6,
CAD, STX17, MOSPD2, RPS15, BPIFC, UNC93B1, DOCK3, PLRG1, DBR1, TUBGCP3, CDK2AP1, UBQLN1, SMN2, HKDC1, UHRF1, RPL35, CHP1, RFX1, TRAPPC4, POLR2D, SEC31A, PDCD6, PUM1, RNPS1, H2BC7,
GPS2, HUWE1, STRBP, SNAPC4, CBX6, AIMP2, COPA, ACTA2, G3BP1, CHMP6, KANSL1, PKM, RPL38, TELO2, RTL9, ACAP2, SEC23A, TMEM214, CASK, H1-4, PPP2R1A, MYH9, CDC16, XPO1, PABPC5,
CHTOP, RBMX, PROSER2, SCYL2, NEK6, LIN7C, LGALS3BP, H3-4, RNMT, POLR3C, ESR2, RHOT2, GAPDH, BYSL, NUP205, H1-2, DNAJA1, FANCI, HERC2, TARDBP, HMGB3, IRS1, GTF2B, VPS28, EXOC6,
SNX15, DSP, NEK9, RHEB, LARP4B, CCT7, RCC2, EXOC1, WDR18, SSB, CWC27, ARHGEF4, MOV10, RPL12, SRP9, XRCC1, RBM14, NUP155, CBL, PPP1CA, TGFBRAP1, FYN, DNMBP, TAOK1, CSTB,
EDC4, ACTG1, ACAD11, FNBP1L, EIF3C, SCAMP3, RBM10, PELO, MTAP, UTP3, ARL8B, SEPTIN7, FAU, DDX47, RIPK1, GOLT1B, STAT5A, HNF4A, RAB2A, TEX10, PHF5A, ACTR2, SERPINB4, RAB5C, DRG1,
RPL37A, HNRNPK, YTHDF3, SNTB2, THOC1, ANKRD30B, PDZD8, DCTN1, RDX, EIF3B, ORC2, ERH, TUBA1C, TWNK, PLOD3, SDHA, ACTB, YWHAQ, HSPD1, GCN1, TSG101, POLR2E, HCFC2, HSPA4, GOSR2,
RPL29, EPB41L2, APEX1, HSPA8, KTI12, POLR2B, SAFB2, HNRNPA1L2, DNM1, TAP2, EIF2S1, LRRC40, TBC1D10B, COPB1, FYCO1, GMDS, HNRNPH1, TXN, PALS1, PRPF3, HSPA4L, ELP4, VAV3, CDC23, PDLIM7,
GALC, DDB1, SRP54, PTBP2, MED23, TUBB2A, MSH2, DDX42, RUVBL1, KCTD12, RINT1, ZW10, CCDC88C, SFT2D2, CDC20, CGN, FXR1, RBM4, PPA1, NCKAP1, TRMT1L, CDC27, GOLGA4, RHOA, GEMIN2,
RB1, USP7, PRDX6, TSLIG3A, TTK, PAK4, RRP1, SMARCAD1, EEF1D, GNA14, VARS2, MACF1, DLD, AMPD1, SLC25A5, ATG4B, SRPX, SHD, IARS1, SNX14, TRRAP, NCOR1, KLHL12, GSK3B, DYNC1H1,
CTTN, DMAP1, POLR2I, SPRR1B, CEP350, YARS2, SMARCA2, ATXN2L, KEAP1, PLEKHA1, HTATSF1, GADD45GIP1, SORBS1, EIF3L, EXOC8, DHX16, AQR, EEF1A2, NUMA1, CHD4, LSM2, PELP1, EXOSC7, MARCKS, HNRNPAB,
ANKFY1, PTCD3, DARS1, SLC30A9, FRK, BCAS2, NCAPD2, PTK2, H4C6, NUCLEOLIN, ATP5F1A, CLCN7, NPM1, RPS6KA4, TSC1, KIF20B, SNX17, VTA1, MED14, OSTF1, SRP72, ARHGAP12, DHX9, VAMP3, TDRD5,
BRWD1, POLDIP3, MICU1, GNAQ, PRDX4, UBL4A, ARL15, SYNCRIP, BUB3, AGBL1, TNPO1, MRPS14, ROCK2, MYCBP, TIA1, MPP2, AURKA, PRCC, CDK11A, RBM19, ESR1, MRPS12, SRPRA, EIF5A2, S100A7,
ACTR3, MELK, THOC2, POP1, HNRNPA2B1, SCG5, RCN1, AP1B1, HIP1R, CUX1, RBM25, MOGS, MAP1B, GPA33, ZCCHC8, RPS4Y2, PKN2, NCKIPSD, CSNK1D, BLM, RAB15, ZNF787, G3BP2, MCM3, RRAS,
SF3B4, EXOSC9, PSMC6, RPS27, GNL3, PTK6, BUB1, EXOC5, VRK1, DNTTIP1, CKAP4, SH2D5, PTPRJ, TCOF1, SYMPK, ZCCHC3, MAP7, RBM42, HDLBP, ZC3H14, TRA2A, EPB41L3, TLN1, FARP1, EHHADH,
UBN1, PARD3, GMPS, SASH1, MTA3, MAPKAPK2, LIN28B, WASH2P, SLAIN2, VPS26A, RANBP1, PFKM, FYTTD1, SSBP1, RBM15, PIK3AP1, KPNA1, SMARCB1, PDF, SNX12, ATAD3B, WDR77, USP10, STAT1, RAB1A,
FOXK1, FGFBP1, RPL23, DARS2, RPS3A, DDX41, POLR2A, LCK, H2AX, KIF5B, SLTM, RFC2, GAPVD1, SRP14, TBC1D15, NAPA, RBBP7, GAREM2, CPSF1, RAB3GAP2, HNRNPU, RAC1, EIF3D, NME1, RPS29,
HIP1, RIOK1, HNRNPCL1, ZFP91, PICK1, UBQLN2, PNO1, MARS1, CDKN2AIP, VPS39, ZBTB7C, ZNF33A, ARCN1, RBBP5, HAX1, ILF3, MRPL44, HNRNPLL, MSH6, STAB1, PRKCI, HOOK1, EEF1G, LARS1, INPPL1,
MIDEAS, AP3B1, KRT14, MED13, DDX54, RRP1B, SNW1, OAT, HNRNPL, MTDH, ARHGEF2, SOX15, KRT5, STX4, MPHOSPH10, OLA1, GEMIN5, ANAPC1, RBMXL2, TUBGCP4, FASN, SUMO1, PPP1R13B, RPLP1, LGALS4,
KIRREL1, PKP3, KRT1, TBC1D17, ACTN3, PSTPIP2, CNBP, PMF1, MTOR, STRAP, FLNB, SMU1, UCHL5, WDFY1, LSM6, COPS6, DDX20, SOS2, BCL7C, SRSF7, TUBB4B, ACSF2, REPS1, SMC3, DNAJB5,
CTNNA1, SYNJ1, YLPM1, ETV6, RPS19, THOC6, CHD7, TOPAZ1, FNTA, RBM45, CLPB, SPTAN1, XRN2, HNRNPR, RASSF1, HNRNPF, GOLPH3, RPL3L, CIZ1, UBASH3B, NOLC1, FGD3, PSTPIP1, SNRNP200, ELAVL1,
SMARCD1, RPL26, FUS, RBFOX2, NOB1, RBM3, EIF3F, ERBIN, PPIL4, ARHGEF26, IGF2BP2, KLC1, MRPS16, MOB1B, CNN1, BTK, MTA2, FCSK, PRKAR2A, ARL6IP1, RIN1, AFG2B, BRD4, MRPS18B, ABT1,
RSU1, VCL, CAVIN3, SNU13, CCT5, DNAJC9, IFRD1, EIF2S2, ACTBL2, SNX1, VPS37B, DDX3Y, MAT2A, SEC61A1, UBC, DAP3, NARS2, NBPF8, CELF2, HSPH1, MON2, FGR, MLF2, PTPN9, NUP93,
SH3GLB2, SF1, NME4, GSDME, USO1, HLA-B, YAE1, PSMD11, FAR1, ZNF33B, KPNB1, GRAP, S100A8, PRPF38B, SH3PXD2B, TWF1, PSMC2, AP2B1, SNX4, HCK, SUPT16H, XRCC5, MYL6, AGO3, EEFSEC,
PLAA, CD9, RPS12, SCFD2, PACSIN2, HEATR4, ANAPC7, VPS35, ABI1, TFAM, GPKOW, SUPV3L1, DHRS2, SNRPG, MRPS22, ACTC1, CWC15, COBLL1, ACOT9, RNF32-DT, SEPTIN10, U2AF1, UBB, LSM1, EXOC3,
RPS20, RAB11A, GTPBP4, ZDHHC6, DDOST, POLR3D, LSM4, CCDC86, HSCB, SRSF2, PLA2G4A, MAP4K5, CD2AP, SRSF3, EXOSC5, TSN, POLD1, SDF4, GOLGB1, MAPK13, CRYZ, CHCHD1, PSMD3, EMG1, NELFCD,
SCARB2, P4HA2, PSMD2, DNMT1, AGER, TFRC, SCYL1, RPL26L1, SETD3, RPS24, BUD23, SUB1, DROSHA, FTSJ3, PRDX3, MAP4, ILF2, PTPN6, SOS1, CLTA, PNN, FMR1, CDC42BPG, CHLSN, RPS6KA3,
RPS8, ANXA2, GEMIN6, MKI67, PHC2, PRKAG1, PIK3CA, TTI1, PRRC2C, HMGB2, SCAF8, ERCC1, INTS12, CPLX1, ZC3H15, SPEN, CTNND1, HIC2, KIF27, RFC4, RPL27, VPS16, LRPPRC, TRIM41, RPL23A,
SEH1L, RPS3, RRP12, MRPS5, RFC5, PARN, RPL32, SMARCE1, SMARCC1, APC, TJP1, RPL19, THEM6, INTS3, RASA1, EEF1B2, H2BC3, NCOA5, TFG, ODR4, STAU1, RFC3, AIFM1, ATP6V1E1, RBM15B,
MVB12A, STK24, PRPF19, EIF2D, TNK1, SUZ12, TBL1X, CDC42SE2, FGD6, TAF12, CDK5, GBF1, ACTR1A, EEF1A1, RNF2, SMTN, GTPBP1, HPSE, ATP5PB, STK4, AZIN1, MPDZ, TRIP13, TUBB4A, MED1,
PIK3R1, SCAMP1, SKAP2, SRSF10, TAB1, NBN, RBBP6, NUP107, RANGAP1, PCBP3, HSP90AA1, INTS6, OSBPL8, FOXK2, AP3S1, A1CF, COLGALT1, KARS1, CELF1, MAGEE2, BUD31, NR2F2, YIF1A, RNF130, MYLK2,
ACLY, HS2ST1, RAB43, LARP4, ACTL6A, EXOSC4, SPATA13, TAGLN2, PRKAB1, POFUT2, EIF4G1, APBB1IP, TSLIG3B, VPS36, PRDX1, ANAPC2, ZNF326, YWHAG, F8, TSLIG2, RAB20, PUM2, DOCK4, USP9X, YTHDC2,
HNRNPA1, KRT24, RPL15, PHF3, LUC7L3, SNF8, SSUH2, PAK1, RBM17, CAPG, EIF3M, SF3B1, BAZ1A, SNRNP70, LIG3, CHD3, TAF15, NT5C2, ELP1, ENO1, CUL1, CD2BP2, LANCL1, NKIRAS2, SFI1,
MYBBP1A, U2SURP, CASP10, CKAP5, ERCC6L, ENO2, TMEM109, RAB13, STAT6, CSTF1, SART1, DNM2, C19orf53, RPL31, SF3A1, RPL36AL, UBE2M, PHLDA3, BIN1, RPS27L, CPSF4, TIMM50, SNRPA, EPS15L1, UMPS,
PSMD5, TUBB, LARP1, TUBA3E, EIF5B, ZC3HAV1, HSPB1, PLCG1, ACIN1, MX1, LMNA, PARP1, ARPC2, HAUS1, RALY, PSPC1, NOP9, SLC25A4, RAB1B, DDX17, RPL21, TNFAIP2, LASP1, BCAP31, ZWILCH,
SHC1, MRPS15, WLS, SMC1A, CDC5L, HNRNPD, WIPF2, HAUS7, FANCD2, PEG10, NCAPH, RBM39, GABARAPL2, KIF11, SNX5, CSNK2A2, RALA, RASSF5, FRS2, IFI16, METTL13, RMND1, PUF60, DNAJB6, FAM120A,
PABPC1, ARFRP1, H1-10, PREPL, ESF1, NIPSNAP2, RARS1, KRT13, PRPF4, EWSR1, JAK1, XPO5, PYCR3, SCN1A, VPS25, MAPK3, MTHFD1L, ZRANB2, NDC80, SUPT5H, GTF3C2, DYNLRB1, AHNAK, PGAM5, SRSF1,
NUDT16, PATL1, PUS7L, WNK1, WAPL, CHMP2A, ELMO3, TM9SF1, DNAJC10, MAP1LC3A, SERBP1, KRT9, YY1, CWF19L1, UBE2Q1, NCCRP1, YEATS4, TRAP1, HNRNPUL2, SYNGAP1, AP3M1, RPL28, CLTCL1, DDX46, POF1B,
SPTBN1, TUBA4A, TUBA1B, PUS7, TMED1, CHM, LGALS7B, MRPS9, GAR1, HDAC1, EMD, ENAH, MYO1B, USP48, PALS2, MCCC2, IPO7, TUBA3C, KRT10, EXOC4, STAT5B, NCAPG, WIZ, NSUN2, ZMYM4,
MAGED2, RPA2, PURA, CTPS1, RBM43, AGO2, COG5, PLEC, RECQL, GATAD2B, NCK1, BZW1, TRIM25, ATP5F1C, SF3B2, STAMBP, EEF1E1, UBAP2L, POLR1C, SNRPB2, HNRNPC, TAP1, MDH2, TOX4, AXIN1,
WDR44, ARFIP1, DIAPH1, RPS10, TRMT112, MED12, DYNC1I2, BAIAP2L1, NUSAP1, NIPSNAP1, CSTF3, CREB3L3, PLK1, KIFBP, NPLOC4, KIF21A, HR, P4HB, LRBA, MED16, OSBPL11, BCLAF1, RPS5, ARHGAP17, KRT2,
YWHAB, RIF1, RPA3, NCSTN, GNL2, URGCP, ATP6V1B2, MAPK14, MRPL16, GNA11, POGZ, ITSN2, EIF2S3, AMPH, RARS2, DHX8, CHEK1, UPF2, EHD1, FLNC, CSE1L, MCM4, RAB9A, DGKQ, AUH,
PTP4A1, SNRPA1, KIF2C, FNBP4, RAE1, RPL4, PSMD12, ASAP2, MYCBP2, LENG9, RPL36A, LAMP2, GRAP2, KCNAB1, SUPT4H1, INSR, SLC7A6, DECR1, GEMIN4, ACTN1, CTSA, RPS26, RNF17, USP24, PTK2B,
ULK2, SIPA1L2, DUS3L, PIK3CB, NUP37, RAD21, GOPC, DDX39B, TEC, AHCY, CPSF2, COPB2, PCTP, MVP, SNRPD1, API5, POLR3A, LSM3, FLG, CCDC106, SPINDOC, SSR1, PRKRA, LRRC59, SNRPE,
NELFA, RPL18A, DTNBP1, BLOC1S4, ADD1, MED4, SNAP29, MYO6, SNX6, WDR62, RAP1A, PRKDC, DLG1, RPS13, NELFE, RBM12B, BID, DIAPH3, EHMT1, RBM12, COPE, USP39, HNRNPM, NRIP1, AP2A1,
GBA1, EIF3K, RPS7, DYNLL1, TOGARAM1, PLCB3, LEMD3, PCMT1, ERGIC1, KLC4, DDX1, IRS4, COPS5, RANBP9, NCOR2, ALB, STX18, GTF2E2, CCNT1, PTPN12, UBE2L3, RTCB, RPS28, GRPEL1, RPS14,
CSDE1, HNRNPDL, ARHGDIB

Gene list: KHDRBS1
KH domain containing, RNA binding, signal transduction associated 1. This gene encodes a member of the K homology domain-containing, RNA-binding, signal transduction-associated protein family. The encoded protein appears to have many functions and may be involved in a variety of cellular processes, including alternative splicing, cell cycle regulation, RNA 3'-end formation, tumorigenesis, and regulation of human immunodeficiency virus gene expression. Alternative splicing results in multiple transcript variants. [provided by RefSeq, Dec 2012] (NCBI Entrez Gene Database, 10657)
Link: http://www.ncbi.nlm.nih.gov/gene/10657
